Organism: Homo sapiens
Source: miEAA, NPInter mature

microRNAs (37):
- hsa-miR-320b
- hsa-miR-449a
- hsa-miR-3184-3p
- hsa-miR-34a-3p
- hsa-miR-6835-3p
- hsa-miR-543
- hsa-miR-326
- hsa-miR-877-3p
- hsa-miR-449b-3p
- hsa-miR-3139
- hsa-miR-760
- hsa-miR-378f
- hsa-miR-34c-5p
- hsa-miR-22-3p
- hsa-miR-486-3p
- hsa-miR-532-3p
- hsa-miR-708-3p
- hsa-miR-1306-3p
- hsa-miR-214-5p
- hsa-miR-320c
- hsa-miR-33b-3p
- hsa-miR-489-3p
- hsa-miR-338-3p
- hsa-miR-103a-2-5p
- hsa-miR-29a-5p
- hsa-miR-491-3p
- hsa-miR-29b-2-5p
- hsa-miR-132-3p
- hsa-miR-668-3p
- hsa-miR-28-3p
- hsa-miR-331-3p
- hsa-miR-423-5p
- hsa-miR-4429
- hsa-miR-320d
- hsa-miR-138-2-3p
- hsa-miR-431-5p
- hsa-miR-152-3p

microRNA set: LINC00176
